CCDC111
Homo sapiens, miEAA, NPInter mature

microRNAs (4):
hsa-miR-208b-3p, hsa-miR-3529-5p, hsa-miR-379-3p, hsa-miR-7-2-3p
